# prune belly syndrome

Organism: Rattus norvegicus
Source: Rat Genome Database disease ontology annotations
Evidence codes: ISO sequence orthology

A syndrome that is characterized by megacystis with disorganized detrusor muscle, cryptorchidism, and thin abdominal musculature with overlying lax skin and that has material basis in homozygous mutation in the CHRM3 gene on chromosome 1q43.

Genes annotated directly (3):
- Chrm3 (cholinergic receptor, muscarinic 3): ISO from OMIM; ISO from CTD PMID:22077972; ISO from ClinVar PMID:22077972
- Flna (filamin A): ISO from ClinVar
- Tsc2 (TSC complex subunit 2): ISO from ClinVar PMID:25741868

Identifier: DOID:0060889
Synonyms: abdominal muscle deficiency syndrome; absence of abdominal muscles with urinary tract abnormality and cryptorchidism; congenital absence of the abdominal muscles; Eagle-Barrett syndrome; EGBRS; Obrinsky syndrome
Parent terms: is a autosomal recessive disease; is a syndrome; is a Multiple Abnormalities
